Organism: Homo sapiens
Source: Enrichr library Rare Diseases GeneRIF ARCHS4 Predictions
Set type: genes associated with a disease
Resource: https://www.ncbi.nlm.nih.gov/gene/about-generif

Genes (200):
ANAPC11, ARL2, ATP5F1C, ATP5F1E, ATP5IF1, ATP5MC1, ATP5MC2, ATP5MF, ATP5MG, ATP5MJ, ATP5MK, ATP5PB, ATP5PD, ATP5PF, ATP5PO, ATP6V1F, BANF1, BEX3, C11orf98, C19orf53, CENPW, CHCHD1, CIAO2A, CIAO2B, CISD1,
CKS1B, CNIH4, COA3, COA4, COA6, COPS6, COPS9, COX14, COX16, COX17, COX4I1, COX5A, COX5B, COX6A1, COX6B1, COX6C, COX7A2, COX7B, COX7C, COX8A, COXFA4, CUTA, CYCS, DAD1, DGUOK,
DMAC1, DNAJC19, DPM3, DYNLL1, EEF1E1, EIF3K, ELOB, ELOC, EMC4, ENY2, FKBP3, GTF2A2, GTF3C6, H2AZ1, HDDC2, HIKESHI, HINT1, KRTCAP2, LAMTOR2, LAMTOR4, LSM3, LSM5, LSM6, LSM7, MDH1,
METTL5, MGST3, MICOS10, MIF, MRPL11, MRPL13, MRPL14, MRPL20, MRPL21, MRPL22, MRPL27, MRPL33, MRPL36, MRPL51, MRPL57, MRPS15, MRPS18C, MRPS24, MRPS28, MRPS7, NDUFA1, NDUFA11, NDUFA12, NDUFA13, NDUFA2,
NDUFA6, NDUFA7, NDUFA8, NDUFAB1, NDUFB1, NDUFB10, NDUFB11, NDUFB2, NDUFB3, NDUFB4, NDUFB6, NDUFB8, NDUFC1, NDUFC2, NDUFC2-KCTD14, NDUFS5, NDUFS6, NDUFS8, NDUFV2, NHP2, NME1, NOP10, PARK7, PDCD5, PET100,
PFDN2, PHPT1, PIN4, POLR2F, POLR2G, POLR2I, POLR2L, POMP, PRDX2, PSMA2, PSMA3, PSMA4, PSMA7, PSMB1, PSMB2, PSMB5, PSMB6, PSMB7, RAN, RBX1, ROMO1, RPA3, RPL26L1, RPL35, RPL36,
RPL36AL, SEC61B, SELENOH, SEM1, SERF2, SF3B5, SF3B6, SKP1, SLIRP, SNRNP25, SNRPA1, SNRPB2, SNRPC, SNRPD1, SNRPD2, SNRPD3, SNRPE, SNRPF, SNRPG, SNU13, SOD1, SPCS1, SRP14, SSBP1, STRA13,
TIMM10, TIMM13, TIMM17B, TIMM8B, TMA7, TMEM14B, TMEM14C, TMEM258, TOMM22, TOMM5, TOMM6, TOMM7, TPRKB, TRMT112, TXNDC17, UBL5, UQCC2, UQCC5, UQCR10, UQCR11, UQCRB, UQCRH, UQCRQ, VDAC3, WDR83OS

Set: Mitochondrial complex I deficiency
